Organism: Mus musculus
Source: Gene Ontology annotations
Aspect: biological process
Evidence codes: IBA biological aspect of ancestor; IDA direct assay; IEA electronic annotation; IMP mutant phenotype; ISO sequence orthology; ISS sequence or structural similarity

Genes annotated directly (12):
- C1qtnf2 (C1q and tumor necrosis factor related protein 2): acts upstream of or within, IDA PMID:15231994
- Dyrk2 (dual-specificity tyrosine phosphorylation regulated kinase 2): involved in, ISS; IEA; ISO
- Epm2aip1 (EPM2A interacting protein 1): acts upstream of or within, IMP (positively regulates glycogen biosynthetic process) PMID:24142699 | involved in, IBA
- Esrrb (estrogen related receptor, beta): involved in, IDA (occurs in heart) PMID:24481529; ISO
- Gck (glucokinase): involved in, ISS; IEA; ISO
- Igf1 (insulin-like growth factor 1): involved in, ISS; IEA; ISO
- Igf2 (insulin-like growth factor 2): acts upstream of, IMP PMID:20032056
- Insr (insulin receptor): acts upstream of, IMP PMID:20032056 | involved in, IEA; ISO
- Ppp1ca (protein phosphatase 1 catalytic subunit alpha): involved in, IMP (part of cellular response to insulin stimulus) PMID:31553910
- Ppp1r3b (protein phosphatase 1, regulatory subunit 3B): involved in, IMP (part of cellular response to insulin stimulus) PMID:31553910
- Ppp1r3g (protein phosphatase 1, regulatory subunit 3G): acts upstream of or within, IDA (positively regulates glycogen biosynthetic process) PMID:21471512; IMP (positively regulates glycogen biosynthetic process) PMID:21471512 | involved in, IMP (part of cellular response to insulin stimulus) PMID:31553910
- Sorbs1 (sorbin and SH3 domain containing 1): involved in, IMP PMID:11001060

Genes annotated directly: involved in, IEA; ISO (4):
Akt1, Akt2, Irs2, Pth

Genes annotated directly: involved in, ISO (5):
Ins2 Ppp1r3e Cd36 Ins1 Irs1

GO term: positive regulation of glycogen biosynthetic process
Any process that activates or increases the frequency, rate or extent of the chemical reactions and pathways resulting in the formation of glycogen.
Identifier: GO:0045725
Synonyms: positive regulation of glycogen anabolism; positive regulation of glycogen biosynthesis; positive regulation of glycogen formation; positive regulation of glycogen synthesis; up regulation of glycogen biosynthetic process; up-regulation of glycogen biosynthetic process
Parent terms: is a regulation of glycogen biosynthetic process; is a positive regulation of macromolecule biosynthetic process; is a positive regulation of glycogen metabolic process
Regulates: positively regulates glycogen biosynthetic process
